positive regulation of brain-derived neurotrophic factor receptor signaling pathway
Danio rerio, Gene Ontology annotations

Any process that activates or increases the frequency, rate or extent of signaling via the brain-derived neurotrophic factor receptor signaling pathway.

Identifier: GO:0031550
Synonyms: positive regulation of BDNF receptor signaling pathway; positive regulation of BDNF receptor signalling pathway; positive regulation of brain-derived neurotrophic factor receptor signalling pathway; up regulation of brain-derived neurotrophic factor receptor signaling pathway; up-regulation of brain-derived neurotrophic factor receptor signaling pathway; upregulation of brain-derived neurotrophic factor receptor signaling pathway
Parent terms: is a positive regulation of signal transduction; is a regulation of brain-derived neurotrophic factor receptor signaling pathway
Regulates: positively regulates brain-derived neurotrophic factor receptor signaling pathway
Aspect: biological process
Evidence codes: IMP mutant phenotype

Genes annotated directly (1):
- htt (huntingtin): acts upstream of or within, IMP PMID:19797250
